urinary system cancer
Danio rerio, Alliance of Genome Resources disease annotations

An organ system cancer that is located in the kidneys, ureteres, bladder or urethra.

Identifier: DOID:3996
Synonyms: cancer of the urinary tract; Cancer of Urinary Tract; Urinary Tract Cancer; urinary tract cancers; Urological Cancer; urological cancers
Parent terms: is a organ system cancer; is a urinary system disease; is a Urologic Neoplasms
Child terms with annotated genes: urinary bladder cancer (244); kidney cancer (345)
Further genes annotated only to more specific terms: 489
Evidence codes: IEA electronic annotation

Associated genes (2):
- nqo1 (NAD(P)H dehydrogenase, quinone 1): implicated via orthology, IEA based on NQO1 (Hsa)
- wnt2 (wingless-type MMTV integration site family member 2): implicated via orthology, IEA based on WNT2 (Hsa)
